Organism: Mus musculus
Source: MSigDB 2026.2.Mm, GO biological process

Members (64):
Ank3, Asic5, Bbs10, Cacna1i, Chrna1, Chrna5, Chrna7, Cntnap2, Dcdc2a, Dpp6, Drd1, Fgf12, Fmr1, Gba1, Gper1, Gpr35, Gpr88, Gprin3, Gria1, Grik2, Hcn1, Ifng, Kcna1, Kcna2, Kcnc4,
Kcnd2, Kcnk2, Kcnk4, Kcnma1, Kcnmb1, Kcnmb2, Kcnmb3, Kcnmb4, Kcnq2, Kcnq3, Litchi, Mtnr1b, Mtor, Myh14, Nalcn, Nalf1, Npr2, Npy2r, P2rx1, P2rx2, P2rx3, P2rx4, P2rx7, Pawr, Pmp22,
Pyy, Rapgef4, Scn11a, Scn1a, Scn2a, Scn3a, Scn4b, Scn8a, Scn9a, Slco1b2, Sod1, Trpa1, Unc79, Unc80

Set: GOBP_NEURONAL_ACTION_POTENTIAL
neuronal action potential
Exact source: GO:0019228
